decreased oocyte number
Mus musculus, Mouse Genome Informatics, Mammalian Phenotype annotations of single-gene genotypes

reduced numbers of germ cells in the female

Identifier: MP:0005431
Synonyms: decreased number of oocytes; decreased oocyte cell number; female germ cell depletion; oocyte depletion; reduced number of oocytes; reduced oocyte cell number
Parent terms: is a decreased germ cell number; is a abnormal oocyte number
Child terms with annotated genes: absent oocytes (35)

Genes whose perturbation gives this phenotype (71):
- 1700028K03Rik (RIKEN cDNA 1700028K03 gene): 1700028K03Rik<em1Jzc>/1700028K03Rik<em1Jzc> PMID:30949703
- Adrm1 (adhesion regulating molecule 1 26S proteasome ubiquitin receptor): Adrm1<Gt(OST128063)Lex>/Adrm1<Gt(OST128063)Lex> PMID:21048919
- Ankrd31 (ankyrin repeat domain 31): Ankrd31<em1Atot>/Ankrd31<em1Atot> PMID:31000436; Ankrd31<em1Sky>/Ankrd31<em1Sky> PMID:31003867
- at (atrichosis): at/at
- Bmi1 (Bmi1 proto-oncogene, polycomb ring finger): Bmi1<tm1Brn>/Bmi1<tm1Brn> PMID:30906217
- Bmp15 (bone morphogenetic protein 15): Bmp15<tm1Zuk>/Bmp15<tm1Zuk> PMID:11376106
- Ccnb1ip1 (cyclin B1 interacting protein 1): Ccnb1ip1<mei4>/Ccnb1ip1<mei4> PMID:12855593
- Cdk5rap2 (CDK5 regulatory subunit associated protein 2): Cdk5rap2<an>/Cdk5rap2<an>
- Cep250 (centrosomal protein 250): Cep250<tm1b(EUCOMM)Wtsi>/Cep250<tm1b(EUCOMM)Wtsi> PMID:35599622
- Cep63 (centrosomal protein 63): Cep63<Gt(EUCE0251h11)Hmgu>/Cep63<Gt(EUCE0251h11)Hmgu> PMID:26158450
- Dmc1 (DNA meiotic recombinase 1): Dmc1<Mei11>/Dmc1<+> PMID:17425408; Dmc1<tm1Jcs>/Dmc1<Mei11> PMID:17425408
- Dnd1 (DND microRNA-mediated repression inhibitor 1): Dnd1<Ter>/Dnd1<Ter> PMID:3860691
- Exo1 (exonuclease 1): Exo1<tm1Wed>/Exo1<tm1Wed> PMID:12629043
- Exosc10 (exosome component 10): Exosc10<em1Dean>/Exosc10<em1Dean> PMID:32313933
- Fancc (Fanconi anemia, complementation group C): Fancc<tm1Mgo>/Fancc<tm1Mgo> PMID:8704201
- Figla (folliculogenesis specific basic helix-loop-helix): Figla<tm1Dean>/Figla<tm1Dean> PMID:11023867
- Foxc1 (forkhead box C1): Foxc1<tm1Blh>/Foxc1<tm1Blh> PMID:16412416
- Hmmr (hyaluronan mediated motility receptor (RHAMM)): Hmmr<tm1Plou>/Hmmr<tm1Plou> PMID:25750434
- Hsf2 (heat shock factor 2): Hsf2<tm1Mmr>/Hsf2<tm1Mmr> PMID:12032072
- Immp2l (IMP2 inner mitochondrial membrane peptidase-like (S. cerevisiae)): Immp2l<Tg(Tyr)979Ove>/Immp2l<Tg(Tyr)979Ove> PMID:18094351
- Irs2 (insulin receptor substrate 2): Irs2<tm1Mfw>/Irs2<tm1Mfw> PMID:11014193
- Kif18a (kinesin family member 18A): Kif18a<gcd2>/Kif18a<gcd2> PMID:16822657
- Kitl (kit ligand): Kitl<Sl-pan>/Kitl<Sl-pan> PMID:7683280; Kitl<Sl-pan>/Kitl<Sl-pan> PMID:7533739; Kitl<Sl-con>/Kitl<+> PMID:7533739; 2 more
- Lepr (leptin receptor): Lepr<db-9J>/Lepr<db-9J>
- Lhb (luteinizing hormone beta): Lhb<tm1Kmr>/Lhb<tm1Kmr> PMID:15569941
- Lhx8 (LIM homeobox protein 8): Lhx8<tm1Lmgd>/Lhx8<tm1Lmgd> PMID:18509161; Lhx8<tm1Lmgd>/Lhx8<tm1Lmgd> PMID:29329412
- Lin28a (lin-28 homolog A): Lin28a<tm1Egm>/Lin28a<tm1Egm> PMID:23378032
- Mad2l2 (MAD2 mitotic arrest deficient-like 2): Mad2l2<repro22>/Mad2l2<repro22>
- Mcm8 (minichromosome maintenance 8 homologous recombination repair factor): Mcm8<tm1.1Geno>/Mcm8<tm1.1Geno> PMID:22771120
- Mcm9 (minichromosome maintenance 9 homologous recombination repair factor): Mcm9<Gt(XG743)Byg>/Mcm9<Gt(XG743)Byg> PMID:21987787
- Meiob (meiosis specific with OB domains): Meiob<tm1.1Ics>/Meiob<tm1.1Ics> PMID:24068956
- Meioc (meiosis specific with coiled-coil domain): Meioc<tm1a(KOMP)Wtsi>/Meioc<tm1a(KOMP)Wtsi> PMID:26742488
- Mirc5: Mirc5<tm1Jae>/Mirc5<tm1Jae> PMID:21844366
- Msh5 (mutS homolog 5): Msh5<tm1Rak>/Msh5<tm1Rak> PMID:9916805
- Nobox (NOBOX oogenesis homeobox): Nobox<tm1Rajk>/Nobox<tm1Rajk> PMID:15326356
- Pabpc1l (poly(A) binding protein, cytoplasmic 1-like): Pabpc1l<tm1.1Esel>/Pabpc1l<tm1.1Esel> PMID:22621333
- Peg3 (paternally expressed 3): Peg3<tm1a(EUCOMM)Hmgu>/Peg3<+> PMID:24391757
- Pepd (peptidase D): Pepd<dal>/Pepd<dal>
- Prdm9 (PR domain containing 9): Prdm9<tm1Ymat>/Prdm9<tm1Ymat> PMID:16292313; Prdm9<em2Kpgn>/Prdm9<em2Kpgn> PMID:33097538; Prdm9<em2Kpgn>/Prdm9<+> PMID:33097538; 1 more
- Prr19 (proline rich 19): Prr19<em1Atot>/Prr19<em1Atot> PMID:32555348
- Rad21l (RAD21-like (S. pombe)): Rad21l<tm1Amp>/Rad21l<tm1Amp> PMID:21743440
- Ranbp9 (RAN binding protein 9): Ranbp9<Gt(RHA056)Byg>/Ranbp9<Gt(RHA056)Byg> PMID:21561988
- repro14: repro14/repro14
- repro36: repro36/repro36
- Rnf111 (ring finger protein 111): Rnf111<em1Fzh>/Rnf111<+> PMID:38874713; Rnf111<em2Fzh>/Rnf111<+> PMID:38874713
- Rnf114 (ring finger protein 114): Rnf114<em1Nju>/Rnf114<em1Nju> PMID:34104941
- Rspo1 (R-spondin 1): Rspo1<tm1.1Ktom>/Rspo1<tm1.1Ktom> PMID:18250097; Rspo1<tm1Mcch>/Rspo1<tm1Mcch> PMID:24036309
- Smarcad1 (SNF2 related chromatin remodeling ATPase with DExD box 1): Smarcad1<tm1Gos>/Smarcad1<tm1Gos> PMID:10415348
- Sohlh1 (spermatogenesis and oogenesis specific basic helix-loop-helix 1): Sohlh1<tm1Rajk>/Sohlh1<tm1Rajk> PMID:16690745
- Sohlh2 (spermatogenesis and oogenesis specific basic helix-loop-helix 2): Sohlh2<tm1Rajk>/Sohlh2<tm1Rajk> PMID:18753606
- Spata22 (spermatogenesis associated 22): Spata22<repro42>/Spata22<repro42> PMID:28297563
- Spdya (speedy/RINGO cell cycle regulator family, member A): Spdya<tm1.1Klad>/Spdya<tm1.1Klad> PMID:28031483
- Spo11 (SPO11 initiator of meiotic double stranded breaks): Spo11<tm1Mjn>/Spo11<tm1Mjn> PMID:11106739; Spo11<tm1Mjn>/Spo11<tm1Mjn> PMID:21478856; Spo11<tm1Mjn>/Spo11<tm1Mjn> PMID:22549958
- Sycp2l (synaptonemal complex protein 2-like): Sycp2l<tm1Jw>/Sycp2l<tm1Jw> PMID:26362258
- Taf4b (TATA-box binding protein associated factor 4b): Taf4b<tm1Rtj>/Taf4b<tm1Rtj> PMID:19684329
- Tet1 (tet methylcytosine dioxygenase 1): Tet1<Gt(RRG140)Byg>/Tet1<Gt(RRG140)Byg> PMID:23151479
- Tex12 (testis expressed 12): Tex12<tm1Hoog>/Tex12<tm1Hoog> PMID:18611960
- Trim37 (tripartite motif-containing 37): Trim37<Gt(RRO307)Byg>/Trim37<Gt(RRO307)Byg> PMID:27044324
- Trip13 (thyroid hormone receptor interactor 13): Trip13<Gt(RRB047)Byg>/Trip13<Gt(RRB047)Byg> PMID:17696610
- Trp73 (transformation related protein 73): Trp73<tm1Mak>/Trp73<tm1Mak> PMID:18805989
- Ubb (ubiquitin B): Ubb<tm1Rrk>/Ubb<tm1Rrk> PMID:18070917
- Ube3a (ubiquitin protein ligase E3A): Ube3a<tm1Alb>/Ube3a<tm1Alb> PMID:11756548
- Uchl1 (ubiquitin carboxy-terminal hydrolase L1): Uchl1<tm1Dgen>/Uchl1<tm1Dgen> PMID:39667488
- Usp1 (ubiquitin specific peptidase 1): Usp1<tm1.1Ada>/Usp1<tm1.1Ada> PMID:19217432
- Wdr48 (WD repeat domain 48): Wdr48<Gt(CSD197)Byg>/Wdr48<+> PMID:24001775
- Wnt4 (WNT family member 4): Wnt4<tm1Amc>/Wnt4<tm1Amc> PMID:9989404; Wnt4<tm1Amc>/Wnt4<tm3(EGFP/cre)Amc> PMID:24036309
- Ybx2 (Y box protein 2): Ybx2<tm1Nbh>/Ybx2<tm1Nbh> PMID:15824319
- Ythdc2 (YTH domain containing 2): Ythdc2<em1Embrp>/Ythdc2<em1Embrp> PMID:29033321; Ythdc2<em2Embrp>/Ythdc2<em2Embrp> PMID:29033321
- Zc3hc1 (zinc finger, C3HC type 1): Zc3hc1<tm1.2Jduy>/Zc3hc1<tm1.2Jduy> PMID:22696294
- Zfp296 (zinc finger protein 296): Zfp296<tm1Miya>/Zfp296<tm1Miya> PMID:28963472
- Zfx (zinc finger protein X-linked): Zfx<tm1Dcp>/Zfx<+> PMID:9187153; Zfx<tm1Dcp>/Zfx<tm1Dcp> PMID:9187153

Further genes annotated to more specific terms (24):
Nbn, Zcwpw1, Slx4, Kit, Atr, 4930447C04Rik, Prdm1, Terb1, Majin, Elavl2, Rec8, Rbm46, Bcl2, Fshr, Morc2b, Atm, Stag3, Cdk2, Syce1, Sun1, Wdr62, Stra8, mt-Tk, Mcmdc2
